Organism: Homo sapiens
Source: singleCellBase
Tissue: Nose

Markers, PMID 33361824 (4):
CCNO, CDC20B, FOXN4, MYCL

Cell type: Foxn4, Nose
Papers: Hypertension delays viral clearance and exacerbates airway hyperinflammation in patients with COVID-19
